Organism: Rattus norvegicus
Source: Gene Ontology annotations
Aspect: molecular function
Evidence codes: IBA biological aspect of ancestor; IEA electronic annotation; ISO sequence orthology; ISS sequence or structural similarity

Genes annotated directly (2):
- Angel2 (angel homolog 2): enables, IBA; IEA; ISO
- Angel1 (angel homolog 1): enables, ISS; IBA; ISO

GO term: RNA 2',3'-cyclic phosphatase activity
Catalysis of the reaction: a 3'-end 2',3'-cyclophospho-ribonucleotide-RNA + 2 H2O = a 3'-end ribonucleotide-RNA + phosphate + H+.
Identifier: GO:0160272
Parent terms: is a phosphatase activity; is a catalytic activity, acting on RNA
